microRNA set: CUCACCU
Species: Mus musculus
Database: miEAA, miRBase Seed family mature

microRNAs (1):
- mmu-miR-7056-3p
